Organism: Homo sapiens
Source: Harmonizome
SNP-phenotype associations curated by ClinVar users from various sources

VHL (Von Hippel-Lindau syndrome; OMIM mapping confirmed by DO. [LS]. (Human Disease Ontology, DOID_14175))
CST3 (Hereditary cerebral amyloid angiopathy, Icelandic type)
TNFRSF11B (Hyperphosphatasemia with bone disease)
TMEM231 (Joubert syndrome 20)
ERMAP (Radin blood group)
AGXT (Primary hyperoxaluria, type I)
FAT4 (Van Maldergem syndrome 2)
KLKB1 (Prekallikrein deficiency)
CLCN1 (Myotonia congenita; OMIM mapping confirmed by DO. [SN]. (Human Disease Ontology, DOID_2106))
DNAJC13, GLUD2 (Parkinson's disease; A synucleinopathy that has_material_basis_in degeneration of the central nervous system that often impairs motor skills, speech, and other functions. (Human Disease Ontology, DOID_14330))
ODAD1 (Ciliary dyskinesia, primary, 20)
PLOD3 (Bone fragility with contractures, arterial rupture, and deafness)
CASK (FG syndrome 4)
POR (Disordered steroidogenesis due to cytochrome p450 oxidoreductase deficiency)
SLC9A6 (Christianson syndrome; Christianson syndrome is a very rare form of syndromic intellectual deficit characterized by microcephaly, severe developmental delay or regression, hypotonia, abnormal movements, and early-onset seizures. (Orphanet Rare Disease Ontology, Orphanet_85278))
NKX2-5 (Ventricular septal defect 3)
FAM111B (Poikiloderma, hereditary fibrosing, with tendon contractures, myopathy, and pulmonary fibrosis)
ORAI1 (Immune dysfunction with T-cell inactivation due to calcium entry defect 1)
GUCY1A1 (Moyamoya disease 6 with achalasia)
CSF3R (Hereditary neutrophilia)
DNAJC6 (Parkinson disease 19, juvenile-onset)
FMR1 (Fragile X syndrome; A neurodegenerative disease that is characterized by moderate to severe mental retardation, macroorchidism, and distinct facial features, including long face, large ears, and prominent jaw, and has_material_basis_in a loss of FMR1 function. (Human Disease Ontology, DOID_14261))
ARG1 (Arginase deficiency)
GNAI3 (Auriculocondylar syndrome 1)
OAT (Ornithine aminotransferase deficiency)
PYGM (Glycogen storage disease, type V; OMIM mapping confirmed by DO. [SN]. (Human Disease Ontology, DOID_2746))
RAF1 (Noonan syndrome 5)
SSR4 (Congenital disorder of glycosylation type 1y)
PDSS1 (Coenzyme Q10 deficiency, primary, 2)
SERPINI1 (Familial encephalopathy with neuroserpin inclusion bodies; A neurodegenerative disease that is characterized by intraneuronal inclusions of mutant neuroserpin resulting in progressive encephalopathy, dementia and seizures and has_material_basis_in a mutation in the SERPINI1 gene inherited in an in autosomal dominant pattern. (Human Disease Ontology, DOID_0050831))

Collection: ClinVar Gene-Phenotype Associations
